CD4-positive, alpha-beta T cell lineage commitment (GO:0043373)
Mus musculus, miEAA, GO Annotations indirect mature

microRNAs (5):
- mmu-miR-181a-5p
- mmu-miR-26a-5p
- mmu-miR-329-3p
- mmu-miR-362-3p
- mmu-miR-466i-3p
